Phenotype: Absence of Lutheran antigen on erythrocytes
Species: Homo sapiens
Database: Human Phenotype Ontology gene annotations
Description: Absence of the Lutheran antigen (a type I integral membrane glycoprotein) from the surface of red blood cells.
Identifier: HP:0010971
Parent terms: is a Blood group antigen abnormality

Genes with this phenotype in their diseases (1):
- BCAM (basal cell adhesion molecule (Lutheran blood group)): (OMIM:247420)

Genes in whose patients this phenotype was looked for and not seen (1):
- KLF1 (KLF transcription factor 1): congenital dyserythropoietic anemia type IVb (OMIM:620969, 0/8)
